# X-linked chronic idiopathic intestinal pseudo-obstruction

Organism: Xenopus tropicalis
Source: Alliance of Genome Resources disease annotations
Evidence codes: IEA electronic annotation

An intestinal pseudo-obstruction that has material basis in mutations in the FLNA gene on chromosome Xq28.

Associated genes (1):
- flna (filamin A): implicated via orthology, IEA based on FLNA (Hsa)

Identifier: DOID:0080681
Synonyms: CIIP; CIIPX; CIIP, X-LINKED; Congenital Idiopathic Intestinal Pseudoobstruction; Intestinal pseudoobstruction chronic idiopathic; Intestinal Pseudoobstruction, Neuronal, Chronic Idiopathic, with Central Nervous System Involvement
Parent terms: is a X-linked recessive disease; is a intestinal pseudo-obstruction
